# CDK INHIBITOR 4.35

Organism: Homo sapiens
Source: Harmonizome dataset DGIdb Drug Targets 2026
Set type: drug
Association: protein-drug associations by data aggregation and curation
Measurement: association by data aggregation

Genes (7):
- CSNK1D (casein kinase 1 delta)
- CHEK2 (checkpoint kinase 2)
- CDK9 (cyclin dependent kinase 9)
- CDK5 (cyclin dependent kinase 5)
- CDK4 (cyclin dependent kinase 4)
- CDK1 (cyclin dependent kinase 1)
- CDK2 (cyclin dependent kinase 2)

Link: https://dgidb.org/results?searchType=drug&searchTerms=CDK INHIBITOR 4.35
